microRNA set: Kidney failure
Species: Homo sapiens
Database: miEAA, MNDR precursor

microRNAs (524):
hsa-let-7a-1, hsa-let-7a-2, hsa-let-7a-3, hsa-let-7c, hsa-let-7d, hsa-let-7e, hsa-let-7f-1, hsa-let-7f-2, hsa-let-7g, hsa-let-7i, hsa-mir-1-1, hsa-mir-1-2, hsa-mir-100, hsa-mir-101-1, hsa-mir-101-2, hsa-mir-103a-1, hsa-mir-103a-2, hsa-mir-103b-1, hsa-mir-103b-2, hsa-mir-105-1, hsa-mir-105-2, hsa-mir-106a, hsa-mir-106b, hsa-mir-107, hsa-mir-10a,
hsa-mir-10b, hsa-mir-1179, hsa-mir-1181, hsa-mir-1183, hsa-mir-1202, hsa-mir-1207, hsa-mir-122, hsa-mir-1224, hsa-mir-1227, hsa-mir-1228, hsa-mir-1229, hsa-mir-1231, hsa-mir-1233-1, hsa-mir-1233-2, hsa-mir-1234, hsa-mir-124-1, hsa-mir-124-2, hsa-mir-124-3, hsa-mir-1245a, hsa-mir-1245b, hsa-mir-1246, hsa-mir-1249, hsa-mir-1256, hsa-mir-1258, hsa-mir-125a,
hsa-mir-125b-1, hsa-mir-125b-2, hsa-mir-126, hsa-mir-1260a, hsa-mir-1266, hsa-mir-127, hsa-mir-1271, hsa-mir-1273c, hsa-mir-1275, hsa-mir-128-1, hsa-mir-128-2, hsa-mir-1285-1, hsa-mir-1285-2, hsa-mir-1286, hsa-mir-129-1, hsa-mir-129-2, hsa-mir-1290, hsa-mir-1293, hsa-mir-1296, hsa-mir-1297, hsa-mir-1299, hsa-mir-1301, hsa-mir-1302-1, hsa-mir-1302-2, hsa-mir-1302-3,
hsa-mir-1302-4, hsa-mir-1302-5, hsa-mir-1302-6, hsa-mir-1302-7, hsa-mir-1302-8, hsa-mir-1303, hsa-mir-1305, hsa-mir-130a, hsa-mir-130b, hsa-mir-132, hsa-mir-1322, hsa-mir-1323, hsa-mir-133a-1, hsa-mir-133a-2, hsa-mir-133b, hsa-mir-134, hsa-mir-135a-1, hsa-mir-135a-2, hsa-mir-135b, hsa-mir-136, hsa-mir-138-1, hsa-mir-138-2, hsa-mir-139, hsa-mir-140, hsa-mir-141,
hsa-mir-142, hsa-mir-143, hsa-mir-144, hsa-mir-145, hsa-mir-1469, hsa-mir-146a, hsa-mir-146b, hsa-mir-1471, hsa-mir-147a, hsa-mir-147b, hsa-mir-148a, hsa-mir-148b, hsa-mir-149, hsa-mir-150, hsa-mir-151a, hsa-mir-151b, hsa-mir-152, hsa-mir-153-1, hsa-mir-153-2, hsa-mir-154, hsa-mir-15a, hsa-mir-15b, hsa-mir-16-1, hsa-mir-16-2, hsa-mir-17,
hsa-mir-181a-1, hsa-mir-181a-2, hsa-mir-181b-1, hsa-mir-181b-2, hsa-mir-181c, hsa-mir-181d, hsa-mir-182, hsa-mir-1827, hsa-mir-183, hsa-mir-185, hsa-mir-186, hsa-mir-187, hsa-mir-188, hsa-mir-18a, hsa-mir-18b, hsa-mir-1909, hsa-mir-190a, hsa-mir-190b, hsa-mir-191, hsa-mir-1915, hsa-mir-192, hsa-mir-193a, hsa-mir-193b, hsa-mir-194-1, hsa-mir-194-2,
hsa-mir-195, hsa-mir-196a-1, hsa-mir-196a-2, hsa-mir-196b, hsa-mir-197, hsa-mir-198, hsa-mir-199a-1, hsa-mir-199a-2, hsa-mir-199b, hsa-mir-19a, hsa-mir-19b-1, hsa-mir-19b-2, hsa-mir-200a, hsa-mir-200b, hsa-mir-200c, hsa-mir-202, hsa-mir-204, hsa-mir-205, hsa-mir-208a, hsa-mir-208b, hsa-mir-20a, hsa-mir-20b, hsa-mir-21, hsa-mir-210, hsa-mir-211,
hsa-mir-2110, hsa-mir-212, hsa-mir-214, hsa-mir-215, hsa-mir-216a, hsa-mir-216b, hsa-mir-217, hsa-mir-218-1, hsa-mir-218-2, hsa-mir-22, hsa-mir-221, hsa-mir-222, hsa-mir-223, hsa-mir-224, hsa-mir-2355, hsa-mir-23a, hsa-mir-23b, hsa-mir-24-1, hsa-mir-24-2, hsa-mir-25, hsa-mir-26a-1, hsa-mir-26a-2, hsa-mir-26b, hsa-mir-27a, hsa-mir-27b,
hsa-mir-28, hsa-mir-2861, hsa-mir-296, hsa-mir-297, hsa-mir-298, hsa-mir-299, hsa-mir-29a, hsa-mir-29b-1, hsa-mir-29b-2, hsa-mir-29c, hsa-mir-300, hsa-mir-301a, hsa-mir-301b, hsa-mir-302a, hsa-mir-302b, hsa-mir-302c, hsa-mir-302d, hsa-mir-302e, hsa-mir-302f, hsa-mir-30a, hsa-mir-30b, hsa-mir-30c-1, hsa-mir-30c-2, hsa-mir-30d, hsa-mir-30e,
hsa-mir-31, hsa-mir-3130-1, hsa-mir-3130-2, hsa-mir-3148, hsa-mir-3151, hsa-mir-3163, hsa-mir-3179-1, hsa-mir-3179-2, hsa-mir-3179-3, hsa-mir-3186, hsa-mir-3196, hsa-mir-32, hsa-mir-320a, hsa-mir-320b-1, hsa-mir-320b-2, hsa-mir-320c-1, hsa-mir-320c-2, hsa-mir-320d-1, hsa-mir-320d-2, hsa-mir-320e, hsa-mir-323a, hsa-mir-323b, hsa-mir-324, hsa-mir-325, hsa-mir-326,
hsa-mir-328, hsa-mir-329-1, hsa-mir-329-2, hsa-mir-330, hsa-mir-331, hsa-mir-335, hsa-mir-337, hsa-mir-338, hsa-mir-339, hsa-mir-33a, hsa-mir-33b, hsa-mir-340, hsa-mir-342, hsa-mir-345, hsa-mir-346, hsa-mir-34a, hsa-mir-34b, hsa-mir-34c, hsa-mir-361, hsa-mir-362, hsa-mir-363, hsa-mir-365a, hsa-mir-365b, hsa-mir-367, hsa-mir-369,
hsa-mir-370, hsa-mir-371a, hsa-mir-372, hsa-mir-373, hsa-mir-374a, hsa-mir-374b, hsa-mir-375, hsa-mir-376a-1, hsa-mir-376a-2, hsa-mir-376b, hsa-mir-376c, hsa-mir-377, hsa-mir-378a, hsa-mir-378b, hsa-mir-378c, hsa-mir-378d-1, hsa-mir-378d-2, hsa-mir-378e, hsa-mir-378f, hsa-mir-378g, hsa-mir-378h, hsa-mir-378i, hsa-mir-379, hsa-mir-381, hsa-mir-382,
hsa-mir-383, hsa-mir-384, hsa-mir-3940, hsa-mir-409, hsa-mir-410, hsa-mir-411, hsa-mir-421, hsa-mir-422a, hsa-mir-423, hsa-mir-424, hsa-mir-425, hsa-mir-4257, hsa-mir-429, hsa-mir-4306, hsa-mir-431, hsa-mir-432, hsa-mir-433, hsa-mir-448, hsa-mir-449a, hsa-mir-449b, hsa-mir-449c, hsa-mir-450a-1, hsa-mir-450a-2, hsa-mir-450b, hsa-mir-451a,
hsa-mir-451b, hsa-mir-452, hsa-mir-454, hsa-mir-455, hsa-mir-483, hsa-mir-484, hsa-mir-485, hsa-mir-487a, hsa-mir-487b, hsa-mir-488, hsa-mir-489, hsa-mir-490, hsa-mir-491, hsa-mir-492, hsa-mir-493, hsa-mir-494, hsa-mir-495, hsa-mir-497, hsa-mir-498, hsa-mir-499a, hsa-mir-499b, hsa-mir-500a, hsa-mir-500b, hsa-mir-501, hsa-mir-502,
hsa-mir-503, hsa-mir-504, hsa-mir-505, hsa-mir-506, hsa-mir-507, hsa-mir-508, hsa-mir-509-1, hsa-mir-509-2, hsa-mir-509-3, hsa-mir-510, hsa-mir-512-1, hsa-mir-512-2, hsa-mir-513a-1, hsa-mir-513a-2, hsa-mir-513b, hsa-mir-513c, hsa-mir-514a-1, hsa-mir-514a-2, hsa-mir-514a-3, hsa-mir-515-1, hsa-mir-515-2, hsa-mir-516a-1, hsa-mir-516a-2, hsa-mir-516b-1, hsa-mir-516b-2,
hsa-mir-517a, hsa-mir-517c, hsa-mir-518a-1, hsa-mir-518a-2, hsa-mir-518b, hsa-mir-518c, hsa-mir-518e, hsa-mir-518f, hsa-mir-519a-1, hsa-mir-519a-2, hsa-mir-519b, hsa-mir-519c, hsa-mir-519d, hsa-mir-519e, hsa-mir-520a, hsa-mir-520b, hsa-mir-520c, hsa-mir-520d, hsa-mir-520e, hsa-mir-520f, hsa-mir-520g, hsa-mir-520h, hsa-mir-521-1, hsa-mir-521-2, hsa-mir-522,
hsa-mir-523, hsa-mir-524, hsa-mir-525, hsa-mir-526a-1, hsa-mir-526a-2, hsa-mir-526b, hsa-mir-527, hsa-mir-532, hsa-mir-539, hsa-mir-542, hsa-mir-544a, hsa-mir-544b, hsa-mir-548a-1, hsa-mir-548a-2, hsa-mir-548a-3, hsa-mir-548b, hsa-mir-548c, hsa-mir-548d-1, hsa-mir-548d-2, hsa-mir-550a-1, hsa-mir-550a-2, hsa-mir-550a-3, hsa-mir-550b-1, hsa-mir-550b-2, hsa-mir-551a,
hsa-mir-552, hsa-mir-557, hsa-mir-561, hsa-mir-564, hsa-mir-567, hsa-mir-569, hsa-mir-570, hsa-mir-571, hsa-mir-572, hsa-mir-574, hsa-mir-575, hsa-mir-577, hsa-mir-583, hsa-mir-584, hsa-mir-590, hsa-mir-591, hsa-mir-592, hsa-mir-593, hsa-mir-595, hsa-mir-596, hsa-mir-598, hsa-mir-599, hsa-mir-601, hsa-mir-602, hsa-mir-603,
hsa-mir-605, hsa-mir-608, hsa-mir-610, hsa-mir-612, hsa-mir-614, hsa-mir-615, hsa-mir-616, hsa-mir-617, hsa-mir-621, hsa-mir-622, hsa-mir-624, hsa-mir-625, hsa-mir-628, hsa-mir-629, hsa-mir-630, hsa-mir-632, hsa-mir-633, hsa-mir-636, hsa-mir-637, hsa-mir-638, hsa-mir-640, hsa-mir-642a, hsa-mir-642b, hsa-mir-646, hsa-mir-647,
hsa-mir-648, hsa-mir-650, hsa-mir-652, hsa-mir-655, hsa-mir-657, hsa-mir-658, hsa-mir-659, hsa-mir-660, hsa-mir-661, hsa-mir-663a, hsa-mir-663b, hsa-mir-668, hsa-mir-671, hsa-mir-675, hsa-mir-7-1, hsa-mir-7-2, hsa-mir-7-3, hsa-mir-708, hsa-mir-711, hsa-mir-718, hsa-mir-744, hsa-mir-758, hsa-mir-760, hsa-mir-765, hsa-mir-766,
hsa-mir-767, hsa-mir-873, hsa-mir-874, hsa-mir-885, hsa-mir-9-1, hsa-mir-9-2, hsa-mir-9-3, hsa-mir-922, hsa-mir-92a-1, hsa-mir-92a-2, hsa-mir-92b, hsa-mir-93, hsa-mir-933, hsa-mir-938, hsa-mir-941-1, hsa-mir-941-3, hsa-mir-941-4, hsa-mir-942, hsa-mir-944, hsa-mir-95, hsa-mir-96, hsa-mir-98, hsa-mir-99a, hsa-mir-99b
